Relations of Saccharomyces cerevisiae TAF7 in curated interaction databases, through Pathway Commons

TAF7 interacts with ADA2 (IntAct) [PMID 16429126, 16554755]; CCR4 (BioGRID) [PMID 29158339]; EAF1 (IntAct) [PMID 16429126]; MED4 (IntAct) [PMID 16429126]; MED6 (IntAct) [PMID 16429126]; NAB2 (BioGRID) [PMID 19840948]; NDC1 (IntAct/BioGRID) [PMID 16554755]; SGF29 (IntAct) [PMID 16429126, 16554755]; SSA1 (IntAct) [PMID 19536198]; TAF1 (IntAct/BioGRID) [PMID 7667272, 10788514, 12052880, 12138208, 12582245, 12840001 and 7 more]; TAF10 (IntAct/BioGRID) [PMID 10788514, 11533254, 12052880, 12138208, 12215531, 12840001 and 2 more]; TAF11 (IntAct/BioGRID) [PMID 10788514, 12052880, 12138208, 15060133, 16429126, 16554755]; TAF12 (IntAct/BioGRID) [PMID 10788514, 12052880, 12138208, 12840001, 16429126, 16554755 and 1 more]; TAF13 (IntAct/BioGRID) [PMID 10788514, 11805826, 12052880, 12138208, 15448131, 16429126 and 1 more]; TAF2 (IntAct/BioGRID) [PMID 10788514, 12052880, 12138208, 16429126, 27587401]; TAF3 (IntAct/BioGRID) [PMID 10788514, 12052880, 12138208, 12215531, 16429126, 16554755]; TAF4 (IntAct/BioGRID) [PMID 10788514, 12052880, 12138208, 16429126, 16554755]; TAF5 (IntAct/BioGRID) [PMID 10788514, 12052880, 12138208, 12215531, 12840001, 16429126 and 2 more]; TAF6 (IntAct/BioGRID) [PMID 10788514, 11805826, 12052880, 12138208, 12582245, 12840001 and 3 more]; TAF8 (IntAct/BioGRID) [PMID 10788514, 12052880, 12138208, 16429126]; TAF9 (IntAct/BioGRID) [PMID 10788514, 12052880, 12138208, 16429126, 16554755, 21734642]; TRA1 (IntAct/BioGRID) [PMID 12052880, 16429126]; VPS53 (BioGRID) [PMID 22875988]; YAP1 (IntAct) [PMID 16429126].
TAF7 is in a complex with TAF1 (IntAct) [PMID 12093743, 14681455]; TAF10 (IntAct) [PMID 12093743, 14681455]; TAF11 (IntAct) [PMID 12093743, 14681455]; TAF12 (IntAct) [PMID 12093743, 14681455]; TAF13 (IntAct) [PMID 12093743, 14681455]; TAF2 (IntAct) [PMID 12093743, 14681455]; TAF3 (IntAct) [PMID 12093743, 14681455]; TAF4 (IntAct) [PMID 12093743, 14681455]; TAF5 (IntAct) [PMID 12093743, 14681455]; TAF6 (IntAct) [PMID 12093743, 14681455]; TAF8 (IntAct) [PMID 12093743, 14681455]; TAF9 (IntAct) [PMID 12093743, 14681455].